# protein disulfide isomerase activity (GO:0003756)

Organism: Caenorhabditis elegans
Source: WormEnrichr library Coexpression Predicted GO Molecular Function 2018
Set type: genes predicted for the term from their co-expression with genes already linked to it

Genes (200):
unc-54, ctsa-2, lin-42, stt-3, bre-1, F54D1.6, chd-3, got-1.2, gsnl-1, cst-2, B0198.3, grh-1, unc-116, fut-8, R09E10.5, F35H10.10, cpr-5, ptrn-1, elo-3, pdi-2, C38H2.2, acox-1.6, best-14, cam-1, cest-17,
ugt-48, apy-1, acox-1.2, R03E9.2, nhx-9, F49E10.2, let-413, zmp-2, blmp-1, mig-23, pat-4, bus-8, mca-1, pcp-4, spl-1, unc-78, abce-1, rgl-1, T16G12.1, nep-2, glt-1, Y71G12B.17, tsp-14, phy-2, klc-2,
T12E12.6, eat-17, aco-1, nhl-1, unc-32, mrp-5, F26A10.2, K02F3.2, pcp-2, aat-3, nas-37, ttyh-1, eat-6, T04B8.5, rga-9, esyt-2, eef-1A.2, uso-1, acaa-2, amt-4, sec-61.A, bus-4, K02G10.5, kcc-1, inx-15,
asb-2, tub-2, lin-17, unc-53, zipt-7.2, imp-2, dpy-11, acn-1, C05C8.7, famk-1, eelo-2, grd-2, Y16B4A.2, AC3.5, dnj-7, alh-3, slc-36.2, ugt-58, ges-1, C18B2.5, syg-2, F47B7.2, dpy-19, myrf-1, ebp-1,
B0395.3, dapk-1, hyl-2, gon-1, acox-1.4, cas-1, T10H10.2, hex-2, ZK686.3, sma-5, mca-3, inx-5, daf-9, Y39G8B.1, mct-6, bli-3, moe-3, dep-1, dhcr-24, inx-13, haf-9, mbl-1, mrp-1, csq-1, F38A1.8,
pan-1, pcp-3, tba-4, mrp-3, cpd-1, cpt-4, ZC190.4, vha-11, R07E3.1, inx-16, srf-3, gly-11, let-268, T06A4.3, ebax-1, ugt-57, crt-1, gap-2, egl-44, cbs-1, fce-1, exc-7, mboa-1, ugt-65, eef-1A.1,
ptc-3, Y73E7A.8, hsd-3, set-27, mct-3, lipl-6, gly-8, sca-1, C14B9.2, sdha-1, dnbp-1, unc-51, nhx-8, eps-8, haf-4, F13D11.4, dkf-1, dpyd-1, ver-3, mthf-1, gly-5, mlt-11, dlg-1, C14H10.3, stau-1,
uggt-1, acdh-10, adk-1, tba-8, arf-5, dpy-18, lrp-1, vha-12, peb-1, cyn-5, sec-23, atgp-1, gck-4, gly-3, dnpp-1, cyn-6, tdo-2, pdi-3, myrf-2, hsp-3, calu-1, alg-1, ribo-1, ctsa-3.1, pst-1
